Organism: Homo sapiens
Source: ChEA3 tissue library, skin
Content: genes co-expressed with the factor in samples of this tissue

Co-expressed genes (300):
DUSP5P2, GPR6, RP11-93O17.1, REXO1L8P, SCGN, KRTAP10-13P, GM2AP1, AF228730.13, AKAIN1, POU4F3, IGLCOR22-2, CTD-3187F8.12, RCC2P3, RXFP3, RCC2P5, GRAMD4P1, VN1R34P, RP11-272P10.3, RP11-478B11.2, CD5L, RP11-49P4.7, MTATP6P20, TRBV25OR9-2, NSG2, GEMIN8P3,
KRT20, TRBV24OR9-2, GCNT1P2, TMEM132E, TP73, HPCA, TSNAX-DISC1, TMEM74, SPIC, LHX3, INSM1, RP11-667M19.5, MTCL3, PCP4, RPL5P16, NKX2-2, DNTT, CDK5R2, UNCX, ENTPD8, USH1C, RP11-463C8.4, RP11-546B8.6, XKR7, TLX3,
LACTBL1, NHLH1, CHRNB2, TSSK1A, CHGA, GUSBP8, YBX2P1, CTC-490E21.12, CIMIP2C, MTND3P10, GOLGA8UP, RP11-147B8.1, NEFM, C10orf120, CICP5, GRIN3A, RP11-352B15.5, CTD-2012B7.1, FOXN4, RP11-214K3.5, UBE2MP1, PHB1P13, CTC-447K7.1, CBFA2T3, NEFL,
SLC6A3, ATOH1, RP11-112J1.3, CRYBA2, NPHP4, FMO8P, RP11-289I10.2, ACTL6B, CLEC18C, DTX1, KCNQ4, USH2A, RIMBP2, SYN2, RP11-384B12.3, AVIL, KCNH6, GFI1, KAAG1, MYT1, CELSR3, NLRP9P1, ZSWIM5P1, COL9A2, GON4L,
DISP3, IQSEC3, RP13-122B23.9, RCC2P6, CPLX1, NTN3, ADAM11, CH17-296N19.1, GNAO1, SPATC1, KRT8P29, SEZ6L, BRD9P2, KCNC1, MYO15A, ELAVL4, HEPACAM2, NUTM2A, NRXN1, SLFNL1, ESRRG, SPG7, NUTM2E, RPSAP48, RP5-875O13.7,
CTC-457E21.4, NEUROD6, IGSF9B, AL021546.6, CLIC4P1, CHCHD2P9, GADD45G, GRIN1, TMEM179, RP11-701H24.9, RP11-530N7.2, INTS1, DPP9, RP11-57A19.4, RP11-514O12.4, SPPL2B, ECEL1, ATP2B2, PRPH, ASCL1, SEZ6, OR6L1P, BSN, OR6L2P, CHRM4,
PITPNM2, STAG3, RBMXL3, RP5-837I24.1, QSOX2, PKD1P1, HRH3, OR7E90P, SLITRK1, CSH1, ADRA2B, FAM90A23, PHB2, PPIAP31, NTMT2, DIS3L2P1, FAM27E3, HES6, MADCAM1, DCX, NUTM2G, CCNL1, ANKRD26P3, VWA5B2, BRD9,
PKD1P6, KIF19, NUTM2B, KLC1, CNIH2, RP11-216M21.8, RP11-38O23.4, FEM1A, ZNF646, AC009014.3, RP4-669B10.6, RP11-831H9.11, H2BC27P, RP11-262H14.5, WNT8A, XXBAC-BPG246D15.9, TP53TG5, RP11-974F13.5, CACNA2D2, DCANP1, RP1-34B20.21, MLNR, ATP13A1, GFRA2, ADORA1,
TNRC18, CASTOR2, REXO1L11P, CARMIL2, SLC4A1, DMRTB1, UBTF, GPRIN1, TRRAP, CNR1, SYT13, SNAPC4, KDM4B, CELF3, SMG5, YBX1P4, FOXD1, RTEL1-TNFRSF6B, SYT9, NEURL4, CACNG5, DGKZ, PKDREJ, ZFP41, PKD1,
RP11-467L19.11, MAGED4, RP5-877J2.1, FBXL16, ASPSCR1, GRIN2D, SPANXA1, SPANXA2, IGSF21, RPTOR, PAX2, FBXO41, TAF6L, GOLGA2P10, KMT5AP1, MPRIP, SYMPK, CGB2, URB1, IQCJ-SCHIP1, ZNF837, SLC9A3P2, DOT1L, RP11-496I2.5, UBR4,
KCNH3, ZNF672, NCOR2, RP11-80H5.5, VDAC1P8, GCN1, EEF1GP6, SBF1, SLIT1, ARHGAP39, UPF1, AJAP1, CCAR2, ANAPC2, MIB2, BUB1B-PAK6, AC016700.4, CBX3P9, FAM186B, NOP56, SCRIB, ZNF859P, KCNH2, PHRF1, B3GALT5,
H4C8, LEMD2, ATP8B2, DNAAF3, PES1P1, ACTR5, PRRC2B, CACNA1B, RP11-823P9.3, ANK1, PTPRS, MTCYBP21, DUS3L, MANEAL, WDR24, INTS11, GAS2L1P1, DLK1, LRRC38, MTCL2, RTN4RL2, GLT1D1, TMEM250, DDX54, EDDM3CP

Transcription factor: BARHL1 (BarH like homeobox 1)
